# Kcnip3

Organism: Mus musculus
Source: miEAA, miRTarBase mature

microRNAs (8):
mmu-miR-466i-5p, mmu-miR-297a-5p, mmu-miR-297b-5p, mmu-miR-654-3p, mmu-miR-297c-5p, mmu-miR-466k, mmu-miR-466d-5p, mmu-miR-466l-5p
